Organism: Drosophila melanogaster
Source: Alliance of Genome Resources curated wild-type expression

Genes expressed here (2):
- fru (fruitless): (adult stage, in situ reporter) PMID:27618265
- ple (pale): (adult stage, in situ reporter) PMID:27618265

Further genes annotated to more specific terms (7):
- 5-HT1A (5-hydroxytryptamine (serotonin) receptor 1A)
- Gad1 (Glutamic acid decarboxylase 1)
- Ddc (Dopa decarboxylase)
- Delta (delta)
- Hn (Henna)
- sim (single-minded)
- amn (amnesiac)

Structure: adult DM3 lineage clone
A clone of neurons in the adult brain, all of which develop from neuroblast DM3.
Identifier: FBbt:00050101
Synonyms: adult DM3 lineage clone; adult DPMpm2 lineage clone; clonal unit DM3
Parent terms: is a neuroblast lineage clone; is a anterior ectoderm derivative; part of adult
Child terms with annotated genes: adult DM3 lineage neuron (7)
